# demyelinating disease

Organism: Saccharomyces cerevisiae S288C
Source: Alliance of Genome Resources disease annotations
Evidence codes: IEA electronic annotation

A central nervous system disease that is characterized by damage to the myelin sheath present around nerve axons.

Associated genes (3):
- TUB2 (beta-tubulin): implicated via orthology, IEA based on Tubb4a (Rno)
- MFM1 (Mfm1p): implicated via orthology, IEA based on Mrs2 (Rno)
- MRS2 (Mrs2p): implicated via orthology, IEA based on Mrs2 (Rno)

Further genes annotated to more specific terms (38):
AGC1, AQY1, ARC1, ATP6, BNI4, CSC1, CTS2, DNF3, ETR1, GTT2, GUS1, HSC82, HSP60, HSP82, HUT1, MIP1, OPI10, PEP5, PRE3, PRO3, PTP1, PTP3, RET1, RHO1, RPA190,
RPC11, RPC40, RPD3, RPO31, SMF1, SMF2, SMF3, SSA1, SSA2, SSA3, SSA4, YHR020W, YLL053C

Identifier: DOID:3213
Synonyms: Clinically Isolated CNS Demyelinating Syndrome; demyelinating diseases; Demyelinating Disorder; Demyelinating Disorders; Demyelination; Demyelinations
Parent terms: is a neurodegenerative disease
Child terms with annotated genes: central pontine myelinolysis (2); Demyelinating Autoimmune Diseases, CNS (20); Hereditary Central Nervous System Demyelinating Diseases (19)
